# negative regulation of protein localization to cell surface

Organism: Homo sapiens
Source: Harmonizome dataset GO Biological Process Annotations
Set type: biological process
Association: gene-biological process associations from curated gene annotations
Measurement: association by literature curation

Any process that stops, prevents, or reduces the frequency, rate or extent of protein localization to the cell surface. (Gene Ontology, GO_2000009)

Genes (9):
- ACTN2 (actinin alpha 2)
- ASTN2 (astrotactin 2)
- CAV3 (caveolin 3)
- COMMD1 (copper metabolism domain containing 1)
- GPM6B (glycoprotein M6B)
- LEPROT (leptin receptor overlapping transcript)
- NEDD4L (NEDD4 like E3 ubiquitin protein ligase)
- SNX33 (sorting nexin 33)
- TAX1BP3 (Tax1 binding protein 3)

Link: http://amigo.geneontology.org/amigo/term/GO:2000009
